microRNA set: 3-phosphoinositide-dependent protein kinase binding (GO:0043423)
Species: Mus musculus
Database: miEAA, GO Annotations indirect mature

microRNAs (8):
mmu-miR-466k, mmu-miR-34b-5p, mmu-miR-466l-5p, mmu-miR-124-3p, mmu-miR-297a-5p, mmu-miR-466d-5p, mmu-miR-96-3p, mmu-miR-466i-5p
